Radiation injuries
Homo sapiens, miEAA, MNDR precursor

microRNAs (413):
hsa-let-7b, hsa-let-7c, hsa-let-7d, hsa-let-7e, hsa-let-7g, hsa-let-7i, hsa-mir-100, hsa-mir-106a, hsa-mir-106b, hsa-mir-107, hsa-mir-10a, hsa-mir-10b, hsa-mir-1179, hsa-mir-1180, hsa-mir-1181, hsa-mir-1183, hsa-mir-1202, hsa-mir-1207, hsa-mir-122, hsa-mir-1224, hsa-mir-1227, hsa-mir-1228, hsa-mir-1229, hsa-mir-1231, hsa-mir-1234,
hsa-mir-1236, hsa-mir-1245a, hsa-mir-1245b, hsa-mir-1246, hsa-mir-1247, hsa-mir-1249, hsa-mir-1256, hsa-mir-1258, hsa-mir-125a, hsa-mir-126, hsa-mir-1260a, hsa-mir-1266, hsa-mir-127, hsa-mir-1271, hsa-mir-1273c, hsa-mir-1275, hsa-mir-1286, hsa-mir-1287, hsa-mir-1290, hsa-mir-1293, hsa-mir-1296, hsa-mir-1297, hsa-mir-1299, hsa-mir-1301, hsa-mir-1303,
hsa-mir-1305, hsa-mir-130a, hsa-mir-130b, hsa-mir-132, hsa-mir-1322, hsa-mir-1323, hsa-mir-133b, hsa-mir-134, hsa-mir-135b, hsa-mir-136, hsa-mir-139, hsa-mir-140, hsa-mir-141, hsa-mir-142, hsa-mir-143, hsa-mir-144, hsa-mir-145, hsa-mir-1469, hsa-mir-146a, hsa-mir-146b, hsa-mir-1471, hsa-mir-147a, hsa-mir-147b, hsa-mir-148a, hsa-mir-148b,
hsa-mir-149, hsa-mir-150, hsa-mir-151a, hsa-mir-151b, hsa-mir-152, hsa-mir-154, hsa-mir-155, hsa-mir-15a, hsa-mir-15b, hsa-mir-17, hsa-mir-181b-1, hsa-mir-181c, hsa-mir-181d, hsa-mir-182, hsa-mir-1827, hsa-mir-183, hsa-mir-185, hsa-mir-186, hsa-mir-187, hsa-mir-188, hsa-mir-18a, hsa-mir-18b, hsa-mir-1909, hsa-mir-190a, hsa-mir-190b,
hsa-mir-191, hsa-mir-1915, hsa-mir-192, hsa-mir-193a, hsa-mir-193b, hsa-mir-195, hsa-mir-196b, hsa-mir-197, hsa-mir-198, hsa-mir-199b, hsa-mir-19a, hsa-mir-200a, hsa-mir-200b, hsa-mir-200c, hsa-mir-202, hsa-mir-204, hsa-mir-205, hsa-mir-208a, hsa-mir-208b, hsa-mir-20a, hsa-mir-20b, hsa-mir-21, hsa-mir-210, hsa-mir-211, hsa-mir-2110,
hsa-mir-212, hsa-mir-214, hsa-mir-215, hsa-mir-216a, hsa-mir-216b, hsa-mir-217, hsa-mir-22, hsa-mir-221, hsa-mir-222, hsa-mir-223, hsa-mir-224, hsa-mir-2355, hsa-mir-23a, hsa-mir-23b, hsa-mir-25, hsa-mir-26b, hsa-mir-27a, hsa-mir-27b, hsa-mir-28, hsa-mir-2861, hsa-mir-296, hsa-mir-297, hsa-mir-298, hsa-mir-299, hsa-mir-29a,
hsa-mir-29c, hsa-mir-300, hsa-mir-301a, hsa-mir-301b, hsa-mir-302a, hsa-mir-302b, hsa-mir-302c, hsa-mir-302d, hsa-mir-302e, hsa-mir-302f, hsa-mir-30a, hsa-mir-30b, hsa-mir-30d, hsa-mir-30e, hsa-mir-31, hsa-mir-3148, hsa-mir-3151, hsa-mir-3163, hsa-mir-3186, hsa-mir-3196, hsa-mir-32, hsa-mir-320a, hsa-mir-320e, hsa-mir-323a, hsa-mir-323b,
hsa-mir-324, hsa-mir-325, hsa-mir-326, hsa-mir-328, hsa-mir-330, hsa-mir-331, hsa-mir-335, hsa-mir-337, hsa-mir-338, hsa-mir-339, hsa-mir-33a, hsa-mir-33b, hsa-mir-340, hsa-mir-342, hsa-mir-345, hsa-mir-346, hsa-mir-34a, hsa-mir-34b, hsa-mir-34c, hsa-mir-361, hsa-mir-362, hsa-mir-363, hsa-mir-365a, hsa-mir-365b, hsa-mir-367,
hsa-mir-369, hsa-mir-370, hsa-mir-371a, hsa-mir-372, hsa-mir-373, hsa-mir-374a, hsa-mir-374b, hsa-mir-375, hsa-mir-376b, hsa-mir-376c, hsa-mir-377, hsa-mir-378a, hsa-mir-378b, hsa-mir-378c, hsa-mir-378e, hsa-mir-378f, hsa-mir-378g, hsa-mir-378h, hsa-mir-378i, hsa-mir-379, hsa-mir-381, hsa-mir-382, hsa-mir-383, hsa-mir-384, hsa-mir-3940,
hsa-mir-409, hsa-mir-410, hsa-mir-411, hsa-mir-421, hsa-mir-422a, hsa-mir-423, hsa-mir-424, hsa-mir-425, hsa-mir-4257, hsa-mir-429, hsa-mir-4306, hsa-mir-431, hsa-mir-432, hsa-mir-433, hsa-mir-448, hsa-mir-449a, hsa-mir-449b, hsa-mir-449c, hsa-mir-450b, hsa-mir-451a, hsa-mir-451b, hsa-mir-452, hsa-mir-454, hsa-mir-455, hsa-mir-483,
hsa-mir-484, hsa-mir-485, hsa-mir-487a, hsa-mir-487b, hsa-mir-488, hsa-mir-489, hsa-mir-490, hsa-mir-491, hsa-mir-492, hsa-mir-493, hsa-mir-494, hsa-mir-495, hsa-mir-497, hsa-mir-498, hsa-mir-499a, hsa-mir-499b, hsa-mir-500a, hsa-mir-500b, hsa-mir-501, hsa-mir-502, hsa-mir-503, hsa-mir-504, hsa-mir-505, hsa-mir-506, hsa-mir-507,
hsa-mir-508, hsa-mir-510, hsa-mir-511, hsa-mir-513b, hsa-mir-513c, hsa-mir-517a, hsa-mir-517c, hsa-mir-518b, hsa-mir-518c, hsa-mir-518e, hsa-mir-518f, hsa-mir-519b, hsa-mir-519c, hsa-mir-519d, hsa-mir-519e, hsa-mir-520a, hsa-mir-520b, hsa-mir-520c, hsa-mir-520d, hsa-mir-520e, hsa-mir-520f, hsa-mir-520g, hsa-mir-520h, hsa-mir-522, hsa-mir-523,
hsa-mir-524, hsa-mir-525, hsa-mir-526b, hsa-mir-527, hsa-mir-532, hsa-mir-539, hsa-mir-542, hsa-mir-544a, hsa-mir-544b, hsa-mir-545, hsa-mir-548b, hsa-mir-548c, hsa-mir-551a, hsa-mir-552, hsa-mir-557, hsa-mir-561, hsa-mir-564, hsa-mir-567, hsa-mir-569, hsa-mir-570, hsa-mir-571, hsa-mir-572, hsa-mir-574, hsa-mir-575, hsa-mir-577,
hsa-mir-582, hsa-mir-583, hsa-mir-584, hsa-mir-589, hsa-mir-590, hsa-mir-591, hsa-mir-592, hsa-mir-593, hsa-mir-595, hsa-mir-596, hsa-mir-598, hsa-mir-599, hsa-mir-600, hsa-mir-601, hsa-mir-602, hsa-mir-603, hsa-mir-605, hsa-mir-608, hsa-mir-610, hsa-mir-611, hsa-mir-612, hsa-mir-614, hsa-mir-615, hsa-mir-616, hsa-mir-617,
hsa-mir-619, hsa-mir-621, hsa-mir-622, hsa-mir-624, hsa-mir-625, hsa-mir-627, hsa-mir-628, hsa-mir-629, hsa-mir-630, hsa-mir-632, hsa-mir-633, hsa-mir-635, hsa-mir-636, hsa-mir-637, hsa-mir-638, hsa-mir-640, hsa-mir-641, hsa-mir-642a, hsa-mir-642b, hsa-mir-646, hsa-mir-647, hsa-mir-648, hsa-mir-650, hsa-mir-652, hsa-mir-654,
hsa-mir-655, hsa-mir-657, hsa-mir-658, hsa-mir-659, hsa-mir-660, hsa-mir-661, hsa-mir-662, hsa-mir-663a, hsa-mir-663b, hsa-mir-668, hsa-mir-671, hsa-mir-675, hsa-mir-708, hsa-mir-711, hsa-mir-718, hsa-mir-744, hsa-mir-758, hsa-mir-760, hsa-mir-765, hsa-mir-766, hsa-mir-767, hsa-mir-769, hsa-mir-873, hsa-mir-874, hsa-mir-885,
hsa-mir-922, hsa-mir-92b, hsa-mir-93, hsa-mir-933, hsa-mir-935, hsa-mir-938, hsa-mir-942, hsa-mir-944, hsa-mir-95, hsa-mir-96, hsa-mir-98, hsa-mir-99a, hsa-mir-99b
